Gene list: tRNA modification in the mitochondrion
Species: Homo sapiens
Database: Harmonizome dataset Reactome Pathways 2024
Link: https://reactome.org/PathwayBrowser/#/R-HSA-6787450
Set type: pathway
Association: protein-pathway associations from curated pathways
Measurement: association by literature curation

Genes (9):
- GTPBP3 (GTP binding protein 3, mitochondrial)
- HSD17B10 (hydroxysteroid 17-beta dehydrogenase 10)
- MTO1 (mitochondrial tRNA translation optimization 1)
- PRORP (protein only RNase P catalytic subunit)
- PUS1 (pseudouridine synthase 1)
- TRIT1 (tRNA isopentenyltransferase 1)
- TRMT10C (tRNA methyltransferase 10C, mitochondrial RNase P subunit)
- TRMT61B (tRNA methyltransferase 61B)
- TRMU (tRNA mitochondrial 2-thiouridylase)
